Bone Marrow Suppression
Homo sapiens, DisGeNET, all sources

UMLS: C0280962
Class: Disease or Syndrome

Score below 0.1, mostly text-mined (19):
- TPMT (thiopurine S-methyltransferase)
- THPO (thrombopoietin)
- CHEK1 (checkpoint kinase 1)
- CSF3 (colony stimulating factor 3)
- FGF2 (fibroblast growth factor 2)
- FLT3 (fms related receptor tyrosine kinase 3)
- FOXA1 (forkhead box A1)
- IL6ST (interleukin 6 cytokine family signal transducer)
- ITPA (inosine triphosphatase)
- PAEP (progestagen associated endometrial protein)
- RET (ret proto-oncogene)
- TFRC (transferrin receptor)
- TG (thyroglobulin)
- THAS (thoracoabdominal syndrome)
- UGT1A1 (UDP glucuronosyltransferase family 1 member A1)
- NUDT15 (nudix hydrolase 15)
- CHPT1 (choline phosphotransferase 1)
- DHDDS (dehydrodolichyl diphosphate synthase subunit)
- MUC16 (mucin 16, cell surface associated)
